Paracoccus sp. N81106: curated Gene Ontology annotations
Source: UniProt-GOA
Evidence codes: IDA direct assay; ISS sequence or structural similarity

15-cis-phytoene synthase activity (molecular function, GO:0046905)
- crtB (15-cis-phytoene synthase): enables, IDA PMID:7592436

lycopene beta cyclase activity (molecular function, GO:0045436)
- crtY (Lycopene beta-cyclase): enables, ISS

carotenoid biosynthetic process (biological process, GO:0016117)
- crtB: involved in, IDA PMID:7592436
